# biliberdin reductase NAD+ activity (GO:0106276)

Organism: Homo sapiens
Source: miEAA, GO Annotations indirect mature

microRNAs (11):
- hsa-miR-17-5p
- hsa-miR-2682-3p
- hsa-miR-3138
- hsa-miR-3152-5p
- hsa-miR-3681-5p
- hsa-miR-4688
- hsa-miR-6080
- hsa-miR-6743-5p
- hsa-miR-6781-3p
- hsa-miR-6836-3p
- hsa-miR-6849-5p
